Organism: Mus musculus
Source: Alliance of Genome Resources curated wild-type expression
Aspect: anatomical structure

Genes expressed here (18):
- Alx4 (aristaless-like homeobox 4): (TS14, immunohistochemistry) PMID:16892173
- Cacna1h (calcium channel, voltage-dependent, T type, alpha 1H subunit): (TS14, RNA in situ) PMID:12060068
- Crabp2 (cellular retinoic acid binding protein II): (TS14, RNA in situ) PMID:8075432
- Dclk1 (doublecortin-like kinase 1): (TS14, immunohistochemistry) PMID:17313568
- Dmd (dystrophin, muscular dystrophy): (TS14, knock-in reporter) PMID:9626497
- Fam181b (family with sequence similarity 181, member B): (TS14, RNA in situ) PMID:26407640
- Foxg1 (forkhead box G1): (TS14, knock-in reporter) PMID:10498272; (TS14, RNA in situ) PMID:23332756; 1 more
- Fzd5 (frizzled class receptor 5): (TS14, RNA in situ) PMID:17576136
- Gipc1 (GIPC PDZ domain containing family, member 1): (TS14, RNA in situ) PMID:26013465
- Kmt2c (lysine (K)-specific methyltransferase 2C): (TS14, RNA in situ) PMID:16459028
- Lef1 (lymphoid enhancer binding factor 1): (TS14, immunohistochemistry) PMID:16892173
- Lhx2 (LIM homeobox protein 2): (TS14, RNA in situ) PMID:19146846
- Med1 (mediator complex subunit 1): (TS14, RNA in situ) PMID:12270043
- Meis2 (Meis homeobox 2): (TS14, RNA in situ) PMID:9337137
- Neurog3 (neurogenin 3): (TS14, RNA in situ) PMID:18924236
- Six3 (sine oculis-related homeobox 3): (TS14, RNA in situ) PMID:19146846; (TS14, RNA in situ) PMID:10079223
- St8sia2 (ST8 alpha-N-acetyl-neuraminide alpha-2,8-sialyltransferase 2): (TS14, RNA in situ) PMID:9499389
- St8sia4 (ST8 alpha-N-acetyl-neuraminide alpha-2,8-sialyltransferase 4): (TS14, RNA in situ) PMID:9499389

Structure: future telencephalon
Identifier: EMAPA:36024
Parent terms: part of prosencephalon
